iModulon: PP_0204/CysB iModulon
Species: Pseudomonas putida KT2440
Database: iModulonDB, dataset precise321
Regulator: PP_0204
Function: Sulfur metabolism
Category: Element homeostasis
Overlap with the known regulon: precision 10%, recall 38%
Method: independent component analysis of an RNA expression compendium
Expression variance explained: 1.10%

Member genes:
- PP_0204: Transcriptional regulator, GntR family [Transcription]
- PP_0205: putative Oxidoreductase [Energy production and conversion]
- PP_0206: Ferredoxin, 4Fe-4S [Energy production and conversion]
- PP_0224: Monooxygenase, DszC family [Lipid transport and metabolism]
- atsK (PP_0230): alpha-ketoglutarate-dependent sulfonate dioxygenase [Secondary metabolites biosynthesis, transport, and catabolism]
- tauC (PP_0231): taurine ABC transporter permease subunit [Inorganic ion transport and metabolism]
- tauB-II (PP_0232): ATP-binding taurine transporter subunit [Inorganic ion transport and metabolism]
- tauA (PP_0233): taurine ABC transporter periplasmic binding subunit [Inorganic ion transport and metabolism]
- PP_0235: Peroxidase [Post-translational modification, protein turnover, and chaperones]
- ssuE (PP_0236): NAD(P)H-dependent FMN reductase subunit [Function unknown]
- ssuA (PP_0237): aliphatic sulfonate ABC transporter - periplasmic binding protein / transport of isethionate [Inorganic ion transport and metabolism]
- ssuD (PP_0238): alkanesulfonate monooxygenase [Energy production and conversion]
- ssuC (PP_0239): aliphatic sulfonate ABC transporter - permease subunit / transport of isethionate [Inorganic ion transport and metabolism]
- ssuB (PP_0240): Aliphatic sulfonates import ATP-binding protein SsuB [Inorganic ion transport and metabolism]
- PP_0241: Transporter [Coenzyme transport and metabolism]
- xenB (PP_0920): Xenobiotic reductase B [Energy production and conversion]
- PP_0921: Transcriptional regulator, ArsR family [Transcription]
- PP_2244: putative transmembrane protein TauE like [Function unknown]
- PP_2771: Sigma-54 dependent transcriptional regulator [Transcription]
- PP_2772: putative Monooxygenase [Lipid transport and metabolism]
- PP_2773: conserved protein of unknown function
- PP_3528: putative ABC transporter, periplasmic substrate-binding protein [Inorganic ion transport and metabolism]
- dmoA-II (PP_3529): dimethyl-sulfide monooxygenase [Energy production and conversion]
- plpB (PP_5165): NLPA lipoprotein [Cell wall/membrane/envelope biogenesis]
- PP_5166: Sigma-54 dependent transcriptional regulator [Transcription]
- PP_5167: conserved hypothetical protein [Function unknown]
- cysU (PP_5170): sulfate ABC transporter, inner membrane subunit CysT [Inorganic ion transport and metabolism]
- sbp-II (PP_5171): sulfate ABC transporter [Inorganic ion transport and metabolism]
- PP_5172: hypothetical protein [Function unknown]
